naive B cell, bone marrow
Homo sapiens, Human Reference Atlas ASCT+B tables

Located in: Bone marrow
Organ: bone marrow
References: https://doi.org/10.1038/s41467-019-12464-3

Gene markers (6):
- CD19 (CD19 molecule)
- CD40 (CD40 molecule)
- FCER2 (Fc epsilon receptor II)
- IGHM (immunoglobulin heavy constant mu)
- MS4A1 (membrane spanning 4-domains A1)
- PAX5 (paired box 5)

Protein markers (7):
CD27hi, CD38hi, IgD-, CD21-, CD24-, CD19-, CD138+
